PMC10743675__F4
Homo sapiens, Harmonizome dataset PFOCR Pathway Figure Associations 2024

Bone morphogenetic proteins (BMPs) signaling pathways (Pathway Figure Optical Character Recognition, )

Study: PMC10743675
Link: https://pfocr.wikipathways.org/figures/PMC10743675__F4.html
Set type: pathway
Association: protein-pathway associations extracted from figures in published literature
Measurement: association by literature curation

Genes (31):
- INHBC (inhibin subunit beta C)
- GDF11 (growth differentiation factor 11)
- GDF15 (growth differentiation factor 15)
- INHA (inhibin subunit alpha)
- TGFB1 (transforming growth factor beta 1)
- GDF10 (growth differentiation factor 10)
- INHBA (inhibin subunit beta A)
- GDF9 (growth differentiation factor 9)
- BMP2 (bone morphogenetic protein 2)
- BMP4 (bone morphogenetic protein 4)
- LRP6 (LDL receptor related protein 6)
- SOST (sclerostin)
- MSTN (myostatin)
- TGFB2 (transforming growth factor beta 2)
- ACTB (actin beta)
- APC (APC regulator of Wnt signaling pathway)
- BMP6 (bone morphogenetic protein 6)
- PTH (parathyroid hormone)
- LRP5 (LDL receptor related protein 5)
- INHBB (inhibin subunit beta B)
- BMP8A (bone morphogenetic protein 8a)
- BMP10 (bone morphogenetic protein 10)
- NODAL (nodal growth differentiation factor)
- BMP5 (bone morphogenetic protein 5)
- RUNX2 (RUNX family transcription factor 2)
- BMPR2 (bone morphogenetic protein receptor type 2)
- GDF2 (growth differentiation factor 2)
- PTH1R (parathyroid hormone 1 receptor)
- TGFB3 (transforming growth factor beta 3)
- DKK1 (dickkopf Wnt signaling pathway inhibitor 1)
- INHBE (inhibin subunit beta E)
